Esophagus (part 1 of 6)
Homo sapiens, Enrichr library Jensen TISSUES

Set type: genes or proteins expressed in a tissue or cell type
Resource: http://tissues.jensenlab.org/

Genes (15534):
PDSS1, CEP128, SIAH1, ZNF322, SYPL2, FCMR, KIF20B, FKBP10, STARD13, PLEKHH1, NAA15, TSR2, FAM153A, ODC1, TMCO6, CNOT4, GTF2B, G0S2, ZNF555, MTFMT, TBCE, MRPL53, SEMA6D, KRTAP2-1, NME7,
C19orf47, LRRC32, NDUFAF5, DCAF7, LRRC49, CRY1, CYRIB, LETM1, LDLRAD3, COL4A6, NCOA5, NUMB, SSRP1, ACTA1, ZNF558, SMDT1, ZNF44, PTRH2, MECP2, VPS37C, MOB3B, GPR21, C5orf63, RCHY1, DST,
RPS26, TFCP2, PEX26, TMEM63C, PDE6D, PLD1, KCTD3, ZBTB18, ZNF410, ZNF91, RASSF8, USP49, PARP8, ZNF738, RAB9B, HAUS7, DRICH1, ZNF133, SEMA5A, ERI3, IFT140, SPICE1, LRRC26, GSR, PEDS1,
MAP2K4, RBBP5, HIRIP3, ATXN7L3, CPNE9, ENTPD5, PHTF1, KBTBD8, LOXL3, EME1, MEF2C, MBOAT7, HEXD, KCNK17, DCAF8L1, INSR, CDK1, TMEM242, SLC60A2, ADAMDEC1, SP3, ASAH2, RNF180, OR10D3, FUS,
KIAA1614, RBSN, FAM177A1, CXCL9, PALS2, NRBP2, ZMAT3, BCL2L2, MARK3, NYAP1, LOC100996760, WDTC1, MVB12B, SGCE, LINS1, OGFOD2, CAPN12, BCL7C, ZNF836, VIP, PSMD7, HOXB1, AP3M2, NIT2, DPEP2,
PFKM, MPO, RAP1GAP, SEMA4B, POLR2I, SPRR1B, DBF4B, ANKIB1, FEM1B, ARMC7, DALRD3, RXRG, POSTN, PCSK2, ADM2, KCTD18, LOC400891, AGTR1, CA13, IQSEC1, ST6GAL2, NAB1, DEPDC1, ELOA3P, PPEF2,
GJD2, RNASEH2B, CFAP70, TAF1D, RACGAP1, TRIM58, AKIP1, ZNF423, MUC21, PCCA, RASD1, LNX2, TPH2, VSIG4, TAAR1, ARHGAP26, PCGF5, OPA3, ACTN2, LARP4B, KLF16, KBTBD2, RPL7, CFL1, SLMAP,
SPATA33, KDELR1, FZD10, GSX1, ANAPC4, CTNNA1, PARD3, IFFO1, ATP1B4, HDC, COL5A2, UBE2J1, PCBD2, RWDD4, CERK, MYL7, CRIPT, SPINK9, USP35, AQP11, GREB1, XRCC4, CCR3, RNASE1, CPE,
CABP5, RAPGEF4, BORCS5, KLHL13, AGAP3, C19orf48P, ADPRM, POTEJ, WSB2, ABCE1, DNAH11, ZBED11, PDHX, PDCD2, PAFAH1B1, TNIK, C9J9V8, NRBF2, CCDC86, UCHL5, HOMER3, MEIG1, FBXW11, VPS41, RBM47,
SLN, DAGLB, ZNF384, ERF, PTN, BTBD19, CEP97, C20orf144, FAM170A, TRAF3, TXNDC11, ZNF101, NAPRT, D2HGDH, SANBR, SLPI, GRIK3, BCS1L, CCDC183, FRG2, TJP1, APOBEC3F, VCAM1, ANKRD44, RUNX3,
TREX1, MSRA, KLHL20, GMFG, CAPZB, ZNF154, SLC6A9, HMGA2, CNTROB, RABEPK, PDCD6, RAB11A, PRKCZ, HOOK3, LRRC15, CHRNA7, PLSCR5, EPRS1, DDX60, MAGEF1, OCEL1, HPS4, NEGR1, BOD1L1, QPRT,
F5H5A5, POLI, SIGLEC7, GNG5B, LRRFIP1, ZNF609, FLACC1, SFXN1, H3C14, ARHGAP20, BICDL1, MKNK2, LAMTOR1, MYO3B, SLC6A15, ARMCX1, MED1, HOOK1, ESS2, SPG11, YJU2, TMEM215, SMAD1, HEATR1, UNC50,
SKP2, TRMT5, PDCD7, SOX5, KLHL9, CTSZ, CD55, PSMG3, MPLKIP, SLCO4C1, RFLNB, PALMD, ERCC5, NFAM1, MXD1, ADNP, DUOX2, WDFY3, CCL18, PNMA3, TSLIG3B, SUMO4, DGKZ, ARAP1, ZNF200,
NID1, TRIP6, UBE3D, LRATD2, SDCBP, AP1B1, NKAIN2, CLIC6, ARSK, DUSP15, PRDX2, ABITRAM, TRAPPC12, ERH, TMEM87A, MAMLD1, EMB, SNX4, ASF1A, YBX2, RSBN1, POGLUT2, PLCD4, IL21R, PTPMT1,
PFN4, CARMIL3, ZNF639, DDX47, CDH13, VLDLR, SMIM8, RRP1, NOPCHAP1, RHEBL1, PRKACA, BCAP31, SLC6A11, LRRTM1, GPR183, MGAT2, SRRT, CETN3, RPL41, TLE1, IRAK1, TRAF3IP2, PRPF38A, PM20D2, MAP1LC3B2,
ENPP7, IFNA16, SLC9A7, DMKN, GRIK1, NOMO3, ITGAL, NIPA2, CUL2, ASAP2, RANGRF, ANKRD6, TBC1D25, MMGT1, TMEM123, TNFRSF14, SLC47A2, CXorf58, PAMR1, CLDN1, XPO6, SLFN14, CCL5, ALK, RANGAP1,
LCMT1, GFPT2, C1orf185, PRAMEF19, PURA, EEA1, SCIMP, MYOZ3, CEP57, FOS, IFRD2, TSPAN2, TENT4B, FAM229B, LACTB2, MTX2, CHCHD5, TSLIG2, UGT1A4, ZNF839, UBE2D4, CDK20, ASB6, MAP3K6, LTF,
CST3, CDCA2, MCCC1, EIPR1, SLC7A8, KCTD7, GSTA2, PPP1R12A, GSTCD, FGGY, DUXB, MEIS3, ZNF281, KNSTRN, DENND4A, HPD, COL5A1, CCDC15, ADGRG6, IGHMBP2, ZNF484, CYP2C19, EN2, TFPT, OXLD1,
HARS2, TSHZ3, NLRP10, ANXA9, TIMP3, ABCA1, SLC28A2, ADAMTS15, A4GALT, ANGPT1, BLK, QSOX2, SUCLG2, GEMIN2, BPNT1, ALPK2, ARSB, ECHDC2, PRRC2C, ZYX, SDHA, SEPTIN7, YIPF5, KLHL6, ULBP2,
PIBF1, MTPAP, PTPN1, FOSL2, KIRREL3, VPS35, TOX, SDHAF2, GPRC5D, SNAPC4, VPS37B, TRERF1, SLC5A10, RTN4IP1, ADH5, HEXIM2, FAM180A, TMLHE, EFS, SH2D5, ZPR1, OR51E1, NAP1L3, USF3, MEF2D,
SCUBE3, TNFSF8, KCTD13, PCID2, RPS6KB2, SUGCT, DKK2, OCIAD2, SMPD1, THOC3, OGT, BAZ2A, SYT16, CD86, AMTN, ZNF611, PNPLA2, BPNT2, NR2C2, GZMH, TMEM37, SOD2, SDC3, TUBB3, BRWD3,
RAB3B, HADHB, MS4A4E, SERHL2, SPATA21, RNGTT, WNT7A, POU4F3, ACE2, NIFK, ATP8B1, KDM5B, SGCD, ROM1, SAMD14, EVC, SNX12, ADAD2, SH3RF1, DFFA, BHLHE41, UPK1B, ANKUB1, EXT1, SLC39A2,
LGALS2, TRIM62, VASN, TM9SF1, NCOA2, OR1S2, FAM186B, CD247, SLC12A7, TMEM50B, WRAP53, BASP1, KCNE3, CHIT1, AARS2, CAMSAP2, ASB1, MED7, JTB, FAM216A, FMN2, HYKK, AGO2, SIAE, STK11IP,
SSX2B, BCL2L14, NOL3, LARP1B, SH3GL3, MLF1, SNU13, KERA, PPP3CB, HERC3, IFNGR2, FAM222A, RFC2, TUBGCP3, OGG1, MUC15, MAPK10, LZTS1, PHAF1, EEIG1, TRIM55, ALG14, GPR146, CCT6A, WDR6,
FAM162B, NOSIP, FCF1, FAM25A, TMEM167A, DSG2, KRT86, ATG5, ALOX12B, FBXL17, SNX3, KLHL18, CCDC142, IGF2BP3, H2BC13, TEAD1, BMP15, SLF1, PADI4, SLC37A3, PSMG1, PTAR1, CD84, FBXO32, RGS16,
USP26, MPND, HTATSF1, TFDP1, ECT2L, NEK2, C9orf72, PGPEP1, PPP4R1, SOAT1, ASB12, TMEM186, UHMK1, ANKHD1, SOWAHD, SNF8, TMEM176B, ZNF670, CRACD, RIPPLY3, RUFY1, PRTFDC1, ZNF99, ITPKB, ATF4,
XYLT2, NPY4R, COPS8, B3GLCT, ZNF717, GRHPR, ALPP, ZNF335, TMEM170B, FKBP3, SLC6A3, XPO1, C12orf57, TKT, ZG16B, PRM3, KLHL25, DEF8, RNF43, UVRAG, MAGEA11, COG2, NSMCE4A, EIF4EBP2, HTR7,
KRT25, JOSD1, PASK, IL15, PUM2, LAMB2, NINL, ARL14, DYNC1LI2, PIP4P2, HMGCR, MRM3, DLG1, ALS2, SARDH, CCDC184, PFKFB4, STC1, CUEDC1, RBM26, NCAPH2, HRC, CD1E, PKD2L1, PPP1R15B,
ASH2L, STX17, NFKBIA, TCEAL7, AS3MT, AADAC, AF131215, ALDOA, EID2, SVBP, PHF20L1, RGS13, ARRB1, PVR, SIX4, INPP5F, GDF5, ATXN2, CD163, GOLGA7B, DDX19A, ANAPC15, MT-CYB, URB2, MED20,
GALNT3, PON2, RNF115, PIP4K2C, RTN2, ILF2, CLTA, UMODL1-AS1, GLUD2, SH2D1B, SCIN, TNFRSF17, PHLDA2, KCTD4, FFAR4, OSMR, NUP98, UNC13A, CDKAL1, DDIT3, LRFN1, MEAF6, HMGCS2, PLS3, GASK1B,
TNRC18, TCEAL4, CHRDL1, PSMD13, TPSAB1, VEPH1, FZD6, UVSSA, DEGS2, JMJD4, FANCM, CDH17, ACOT12, FAP, TAS1R1, CEP63, PWWP3B, CIB3, ADRA1A, CADM1, SYNM, PLD2, GPBP1L1, RAB14, PCF11,
PIK3C3, MXRA7, SUN1, POTEH, COX7A1, RCE1, NDUFAF6, D3DNK7, MYH14, ZBTB7B, GLIS3, COPZ1, HSD17B10, USP33, PWWP2B, EFCAB12, SESN1, REEP6, PPFIA1, STAT5B, CLDN18, SLC52A2, CLCN3, SEMG2, LLGL2,
CDC27, WIPI1, AIMP2, PER2, PARVA, DHX58, TP63, ID3, GIPR, SZT2, SPRR2B, FLYWCH1, HILPDA, GBP7, MRPL24, H2BW1, RPS23, LY6S-AS1, ITPR2, EOLA1, NBN, ZNF185, CSRNP3, TECTA, KCNJ6,
DTX1, MPHOSPH10, MAP3K13, H2BC1, USP24, DMRTA1, PRKCH, G3BP1, SLC9A8, LRRC8E, PDK1, SPATA31D1, TMEM260, TNS4, ANPEP, H4C3, CD9, NKX2-8, PIK3CB, MYO6, ORC5, MDK, IFT43, CALCOCO1, EIF2A,
CLP1, RPAP2, CLNS1A, ZSCAN22, NPM1, RBM3, USP14, SERINC3, MTX3, HIGD2A, CLSTN1, RAB27A, PIGO, TIMM8B, NPIPA3, ATP1A4, TERB2, IFT122, LY96, TLCD4, PIK3CD, SMOC2, PLXNA4, POLR3K, CPT1C,
MIER1, PDS5A, ZNRF2, GGA3, THOC1, PPP2R3C, CENPF, E4F1, SCN2B, ZNF57, ILDR1, ESRRG, PRG4, MTNAP1, RFC1, TCAF1, PCGF6, MAEL, UBP1, SS18L2, SYDE2, BMAL1, TYW2, BTBD17, KIF16B,
NELFA, HOGA1, TMEM160, MYT1, CPLANE2, ALDH7A1, FSD1L, TMEM237, HGS, PAFAH1B2, PSMG4, PPARD, ADAT1, CLIC2, TRIM22, CTBS, ZFHX3, NLRC5, ALOXE3, FXYD7, SELENON, VPS52, PLPPR2, VSIR, TRIM5,
MTO1, COIL, PNKD, TRAFD1, PLCH1, PCDHGC4, FAABTP, RGS6, ACAD11, HECTD4, ADPRS, AHR, ZDHHC5, C8orf76, CORO6, LXN, PTGES, LRRN2, RPL35, ZNF711, CHD3, ARHGEF15, PRM1, SMAP1, NLRP13,
H4C11, COX6A1, TMEM266, GNAI3, AMFR, PI16, SMOC1, ZDHHC2, ANKS1A, NRP2, GALNT5, NEURL1B, NFATC3, DDOST, NUDCD3, SLC7A2, WIF1, RIN3, MOCS2, CCDC85A, NUP188, INTS14, MBNL2, YKT6, KHK,
MYO1B, MMUT, SSX4, DYRK4, UQCRC1, PIGC, PALM2AKAP2, YEATS2, C16orf54, DLK2, OR51Q1, MFSD6L, ZNF165, RTF1, DBNDD1, STAC2, PRX, NUDT8, UACA, YPEL1, MXRA5, SNAP91, GABRP, LIMS2, THUMPD2,
CLDN12, TIGD4, C21orf140, MARF1, MPDU1, GPR107, ZNFX1, ARIH2, MLLT3, NDUFS6, RUNDC3B, ASS1, HBD, ARMC3, STC2, ZNF207, RAD17, USP36, NEK5, PLK2, ARL6, MTURN, CEACAM5, ZNF597, SRP68,
VPS36, PPP1R1A, CACNA1S, DNAJC11, PALS1, PCLAF, ANXA8, GNMT, EAF1, RALGAPA1, RANBP2, MUC5B, EFCAB6, SPAG1, RASSF2, NAXE, SLC39A1, ADIRF, PP13004, LDAH, ARHGEF19, NDUFAF1, SRFBP1, KDM1B, ADAM23,
FAAP100, NOD2, CRISPLD2, PLBD2, EFL1, PRPF40A, SRARP, PRPF6, PPP2R2A, PCGF2, RPL37A, IGLL1, SLC35F2, APEH, OSER1, H2BC21, MANSC4, GLMP, GNB1L, VWDE, AAGAB, BIRC6, TNFSF9, SLC16A6, MEAK7,
INHBA, CALML3, HMGCL, OXCT1, DNAJC16, SLAMF9, C18orf63, CTXN1, KRIT1, DMAC1, ALKBH7, LARP1, BRMS1, ADH1B, PYHIN1, ARHGEF28, NLRX1, SUDS3, TYMP, DNAJC27, FAM120AOS, RRM1, ZNF219, DUSP13B, SYTL4,
CYP51A1, TMEM97, ENTPD1, LPAR1, SIGLECL1, FAM50A, ATF2, TGFBR1, ZNF138, PHF14, SAC3D1, C15orf61, SIX5, CAT, SDHD, VPS37A, NARF, RABGAP1L, ATG12, ZNF594, POLE3, AFM, ECH1, NAA38, TMC4,
PLN, ITCH, CCDC89, VPS53, NPL, PLSCR3, JPH2, TYRP1, RPL18, VSIG2, PCDH17, IDI2, I3L2F9, RAD54L2, ZNF236, INTS13, MAPK8IP2, YP010, S100PBP, MRC2, SPOPL, TLCD3B, PEAK3, SLC25A14, C1QBP,
HDGF, SPANXN4, ADAMTS12, PRKX, TSPAN12, FLNA, LINC01548, MSL1, PSMA6, SALL1, CDH1, FBXL8, ESRP1, TCF12, PPAT, SCARB2, COG4, ZUP1, PPM1D, SYT9, GRHL2, DSTYK, LMNTD1, RAI2, EEF2KMT,
GTF2A2, PDZD2, HEATR4, DCLK1, LILRB2, CTSK, RARRES2, HEXIM1, HPF1, DLK1, RNF181, IGSF9, HDDC2, TAF10, ECRG4, ST3GAL5, NTS, APOA1, DGCR6L, IP6K2, EI24, IPO11, MRPL33, MAP4, BORA,
PPP1R21, ZNF41, CCT2, UBA6, ARPP21, OSBPL5, AGO3, GAR1, DTX4, EPHA2, BROX, MYO9B, ZNF226, ASIC3, POLL, PACSIN3, CNGA1, SURF4, PGM2L1, PTGR1, SPAG16, RBIS, A2A3Q1, SPPL3, PRKCG,
ANKRD20A2P, CS, QSER1, RPF1, PDLIM4, GPSM2, CRYBG1, UBE2O, FBLN2, RASGEF1B, TRAPPC1, RABEP2, ABCC2, PEF1, GIMAP8, MINPP1, NXPH3, OSBPL1A, OPTC, PRMT1, GUCY2F, HEPN1, H7BYU3, MRC1, ACYP2,
MRPL19, IRS4, CC2D1A, THOC5, BPGM, ECD, AVPR1A, MGST2, CTNND1, FHIP1B, SEC11A, KCTD15, NHEJ1, SIN3B, E2F2, CPXM1, H1-5, ATP6AP2, CHID1, PREX1, ZMAT1, NANP, TMEM102, ABHD6, NACC1,
LOC152586, ABCA10, GRIPAP1, ENTPD4, L1CAM, ZNF449, RHOF, ZNF546, UGT2A1, PABPC4, LINC02691, SELE, NLRP4, ABHD16A, ZNF85, CERS3, KSR1, PRDM2, MED18, NFIA, ORMDL1, FKBP1C, WDR33, MRTFA, CALHM3,
CTC1, TSLP, INPP1, FYRD1, PDSS2, PLXNA1, EPHA6, CASTOR2, ADGRL1, HNRNPA1, HIKESHI, DUS1L, PTPN9, ZNF318, ACHE, CARINH, C4orf36, DCAF15, FBXL12, FUBP3, EIF2B5, DBNDD2, KCNMB3, RIN2, AP1AR,
HRNR, SSX5, RCOR2, AGK, ZNF880, CCL3L1, MYLK4, ADCY9, IK, DNASE1L2, ZNF783, PGAM1, ZKSCAN8, NXT1, IFT57, CHRM2, HSPA8, ITGA3, CCDC81, CDK19, MYL11, GPR139, EIF2B2, PGBD4, CRTC3,
LCE3E, ATF7IP, TRIM56, MAP3K3, GCSH, RALB, ZNF302, ARFIP2, TRAM1, TBC1D10B, ACTL8, ELP2, FAM27C, ZNF682, P4HA3, SET, SMTNL2, RNASE7, NECTIN1, HSP90AA1, CTSF, Q6ZP70, AFP, ARRB2, ELOA3BP,
ADAP2, GNL3L, SLC22A7, KCNK5, C8orf82, RHBDL1, EIF3H, CERKL, RBM28, TOP2B, CALHM2, FAM199X, HYI, ATP5MJ, SERPINI2, SLC2A2, CMC2, SDHAF3, ABCC5, CRK, GLCE, MYL5, EIF2S2, TMC8, UNC93A,
PFKL, AKAP8L, AKR1B10, ARHGEF26, VAMP4, GTF3C5, SOCS4, UBQLN4, PEX6, DCP1B, EBF4, PLPBP, MANEA, IL13, SEC24C, RPAP3, DPP4, MYH11, BCAS2, COMP, ZNF142, TPPP2, LRRC3, ARMCX3, GDF11,
C22orf23, IGFBP2, CNTNAP4, SNURF, G5E942, RAPGEF2, HEATR6, AMY1A, CHST2, CDKN1A, CBY1, CREB3, TRIM28, TNK2, PABPC1L, SLC1A6, PHF20, CHI3L1, SKA3, NNAT, LAMP1, CDK5RAP3, THADA, JADE3, LYSMD1,
C12orf43, SLC25A40, MAMDC4, POLE, PSAPL1, CACYBP, FBXO5, LCN2, CCT8L2, LYRM7, SERPINB2, SPINK8, SPTLC2, TWF2, CDO1, ZNF589, HRH4, UTS2, CCDC8, SLCO4A1, ATP6V1G2, ABCG2, DCX, HERC4, SYTL1,
BCL6B, CABLES2, DNMT3B, ZSCAN25, ZC3H14, PTGFRN, GBA2, SOX12, ACTR3B, FANCF, SEPTIN9, CENPN, LEPROT, MAPRE2, RAB4A, MTMR14, STK4, PSMA7, FANCG, GALNT15, GTF3C6, YU007, DCAF16, H1-2, CTIF,
WDR93, WIPF2, PLD5, ARHGAP21, LRRC43, DISP1, COG6, SDC4, MASTL, LIPT1, TMEM128, CLCA2, B1H0U8, ABCA8, DUSP14, TBC1D4, SRPK1, PARP12, MLX, POPDC3, SAMD4B, SSR3, PRPF38B, CDC42BPB, KIF3A,
PTPN22, VSIG8, SPECC1, MIDN, METTL17, ZNF268, CHRNA3, NUP210, NANOS2, BTBD1, DTWD1, CENPH, HSPA13, UBR4, CIB4, GTF3A, LSR, SLC4A7, MITF, EBP, ATE1, EZR, SERPINB13, PDXDC1, TERF2,
ATP5IF1, RNF125, WDR35, R3HCC1L, ZBTB49, TCF21, EIF2B3, KANSL2, POLR2C, NOP58, RBM20, KYNU, PANK2, AAK1, ZNF552, ATP6V0A2, TAF6, BCKDK, IL17C, DIPK2B, SPA17, PRTG, PHLDA1, AVEN, HOPX,
IFI16, RMC1, CDC42BPG, C3orf70, CABLES1, ZNF264, FAM135B, PHF7, GLIPR2, LONP1, UBE3A, EXD1, ALKBH2, GAL, CKB, ATP2A3, TSC22D4, CBX4, H2AC21, SCARF2, KTN1, CTNNBIP1, MTERF2, ZC3H12C, DDIT4L,
AAAS, LRP12, SELENBP1, TRIR, KCNJ5-AS1, CEP162, MBD3, RPS12, HECW2, TRAK1, GPR155, CD300E, GRAP2, FUCA2, PPA2, LRRC63, GEMIN8, PROSER3, TIPE2, DAG1, NECAB3, OSTN, LHFPL6, RUNX1T1, ZWINT,
ZNF438, CCNG1, BPIFB3, WWTR1, LARS1, IGFALS, PMPCB, TUBB2B, SLX4, ASH1L, PGAM4, CPT1B, FRMPD1, OR2M4, ZNF443, MKKS, ZMYM4, NSDHL, PPIL1, IREB2, SNX13, TIMP4, METTL4, U2AF2, FARS2,
YK004, DOCK8-AS1, GNPAT, SCN1A, CCP110, RPLP2, ADAM15, TCAIM, TRAK2, XPO4, CENPU, PLEKHA7, EYS, FKBP11, ERI1, PAXIP1, ID2, CCDC63, CCND3, STAMBP, DUSP11, TBC1D3F, IGF2BP2-AS1, SERTAD4, DNAI4,
HDGFL3, FSD2, RPP25, YY1AP1, CLMP, SMC5, C1orf94, PBRM1, SHC1, BCL11A, LCNL1, AGA, DHRS12, SLC2A1, NDUFB7, RAD51C, GRP, KDM6B, C2CD2L, RIMS4, SLC35E1, ARMC1, UQCC2, RNF32, FBXO31,
FOXD4L6, ABCB11, CEP135, DENND6B, BAG2, CRYL1, HSD17B4, GIT1, ITGAV, RAP1GAP2, SNRPB, SCAMP4, WDR89, SARAF, PLEKHS1, B3GNT5, KARS1, ZBTB47, SLC16A13, CEP72, LRIG3, DNAAF6, STAC3, LINC01549, HBB,
RUSC2, DTL, NICN1, TSPAN14, GH2, PCBP1, SLC7A1, CAAP1, C8orf33, ACAA1, CREB3L3, CFAP20DC, PEPD, SESTD1, RAN, PIGW, MST1, NAT10, IPO13, RERE, ACLY, RORC, RPL3L, CRHR2, BRD4,
MRPL28, COMMD3, NELFCD, SOX2, CHMP4C, IFNA6, RSPO1, TTC28, HMG20A, SEPTIN6, HSF2, FN3KRP, ZNF765, TBATA, ACOX3, MBNL1, TRPV5, TLK1, ZNF296, ARPC1A, VPS37D, ARMH1, ZNF627, ZNF17, NKRF,
MARCHF6, PLEC, CALM1, Q9H388, STK33, MASP1, RARA, TMEM98, SMYD1, PHETA2, KMT2E, SOS1, SIRT7, MYL1, CDH12, TLR10, ELMO2, FBN3, H3C11, ZRSR2, SERP1, TMEM134, CARMIL2, SRP72, RNF126,
PRNP, FBXL4, SCAI, MIEF2, RITA1, SEC31B, CACNG6, LIN7B, DENND2B, AURKB, PTPRS, HDLBP, MYRFL, RPL27A, POPDC2, MAN2C1, GORAB, STK32A, C8orf48, CYB5B, SLC30A7, CRACDL, ZSCAN9, CHST14, MYB,
COL9A3, DCAF11, CMTM3, TSFM, NEO1, PET117, ALX1, PDE4DIP, HS1BP3, FKBP4, DNAI2, RBM27, PIK3R4, LOC100652824, SKP1, MAF1, P4HB, ATP11AUN, THEM4, TBCD, NADSYN1, WDFY2, ABHD15, EDA, GEMIN4,
STK11, GYS2, WFDC2, TRPT1, COL4A5, YTHDF1, FASTKD5, PLCG2, PROCA1, TMEM156, TADA1, CLEC16A, CHERP, DHX38, PRSS22, NR1H2, CAV3, TBC1D3C, EFTUD2, SMCO1, UBE2Z, NPTN, C10orf126, HSPA1L, MRPL52,
SLC27A1, TFIP11, DIMT1, MYBL1, USP8, SLC30A1, PF4V1, SGK1, HARBI1, TPBG, BOLA3, YES1, PPM1N, LRRC37A3, S100A9, SLC37A1, PSMA2, ANO1, PSD4, SNRPD2, ERG, MOB1A, JCHAIN, CALD1, DAAM1,
CPQ, HERPUD1, EFHC2, ATF5, KCTD10, ANAPC1, RSRC2, DPPA3, AZU1, CDK5, ARMCX5, LRRC9, SPAG17, ZNF345, ARF3, PRXL2B, CCNL1, CCR9, H3C6, MTMR10, ME3, TRMT2B, CFAP161, ZNF567, SOX4,
ZNF433, ODF2, AMZ2, PLSCR4, XKR3, GNA13, MAPK8, RABGAP1, OBI1, SAMD12, FBXL5, LDHD, PDIA4, NCK2, KLHDC8A, HERC6, INAVA, CISD1, MYRIP, SPTBN4, ACOT8, VPS26A, RNF141, SLCO1A2, SCG3,
SUFU, DCPH1, PSMC5, E2F4, AP1M2, SAXO2, CCN2, UQCC1, HTR5A, ADAM32, HLA-E, TIGD7, GRAP, PENK, PEAR1, AMIGO1, CMTM1, HOXB3, DEFB4B, FAM47E, PRAMEF3, CTSG, TDRD5, CCDC88A, RC3H1,
NUP37, CSNK2B, TINAGL1, ARHGAP6, CLUL1, ECM1, AIRIM, SRRM2, GZF1, SYT10, CNIH4, FOXD4L3, UQCRC2, GAD2, ZDHHC15, HLA-DRB1, CCZ1, TGFA, SLC45A2, ZNF74, STAG3, RALGDS, NPTXR, FRAT1, CCDC12,
TFCP2L1, TOR3A, DIO3, ANGPTL7, KLF10, PITHD1, FAM47B, TET1, TARS1, RNF40, NLE1, TAF1, LEMD2, LIMS1, ZNF614, PTPN3, HPGD, KIAA0513, NPS, GINS3, TBPL1, NPC1, GOLM1, CRYBB3, TP53I13,
LLPH, IP6K3, PABIR1, PCBP3, PTPRZ1, PARK7, JPH3, IL18, FASTKD4, KANSL3, PIERCE1, DEPDC7, TFPI2, KDM4B, INO80, LRRK2, MRPS14, UQCRQ, ABHD12B, TRIM11, PRRX1, GIGYF2, CNTRL, HLA-DMA, ARHGAP11A,
RAD52, TXNDC16, PROKR2, IFIH1, ANKRD13C, MOGAT1, MZT2A, GKN2, RAPGEF1, ACAD8, PCNX3, CYP4F12, ASB11, PPIAL4C, H2BC17, RNF17, PUS7, DET1, RO60, TM7SF3, ANKMY1, ID4, TATDN3, PXDC1, PSMD14,
AKAP17A, SUGT1, SH3BP5, KRT5, LRRC47, SERPINB7, SPIC, LINC01545, ZNF232, IFNAR1, NFS1, BCL3, EXT2, SLC35A4, RP1-241P17, HDAC2, ZNF516, RBFOX2, LMNB2, GLIS1, PLPP6, OIT3, YLPM1, GLS2, NCK1,
KMT5A, KCNMA1, CYSLTR1, CLIP4, TTN, CD48, S100A10, BOK, DRC11, CTNNAL1, PDPK1, ENDOV, TRAPPC2, TMEM182, TMF1, APOLD1, PHF13, NDUFAB1, HNRNPH1, PEX14, DDX50, BUD13, ZNF354B, MEF2A, TMEM109,
BNIP5, GEN1, MNT, ZNF468, RHOXF1, H3C10, KRT38, SERPINB5, Q5VXX5, ADK, TTC21A, PSAT1, MAP2K2, WHRN, TMEM9, OSTC, ECPAS, DHFR, HAPLN1, ZNF630, BAHD1, CALCOCO2, SLC9B2, PTPN7, HOXC5,
CSF3R, EEIG2, SLC13A1, TRMU, MORN3, ANKRD34A, TLK2, HMSD, SHC3, STPG4, TMEM267, PEX3, PALM3, MAPKBP1, DIRAS1, PRSS12, PRSS33, C3orf80, RPL36A, PKD2, CCDC121, PTP4A3, TRDMT1, NRG2, RRP9,
GPI, RPUSD3, BTBD8, PKD1L1, RPS7, FLG, PPP2R5E, SLC66A1LP, LSP1, LYST, KRT82, ZFPL1, ZNF280D, NDUFA10, MARCO, TFB2M, SLITRK5, BIVM, TMOD4, ZNF574, WTAP, HDAC10, CAMK2D, CBLL1, TFF1,
ACTR3C, ASB13, HMX2, AKR7A3, ORAI2, MROH9, CDC20B, TRIM54, ENOSF1, TOR2A, CYB561D2, BPHL, COMMD7, RAD23A, ADH4, ZFP36, A-575C2, PROZ, HACL2, NAPB, STK3, WDR44, C1R, FXYD2, APOL5,
MLLT11, FA2H, LRP2BP, EFCAB8, MPP7, SLC12A6, NFE2L3, LIG3, AXDND1, ZNF607, LINC02871, DCAF8, CYSTM1, KRT33B, ATP2B4, BRCC3, TMEM268, SNX2, FAM184B, H2AC1, LAMB4, COX4I1, SRGN, CACNA1E, PKN1,
TMEM53, NOC3L, SPP1, TXNDC12, MAP3K8, MRPL11, AP3B2, BUD31, ZNF180, GRIN2D, ANXA5, SMIM24, GASK1A, CEBPZ, ABLIM1, LRRCC1, NUSAP1, GARS1, RPS29, ELMO3, TMEM14C, PSG9, RWDD2A, SCUBE1, SCN11A,
CNOT6L, RUNDC3A, GALR2, RBM11, PPP2CA, SEC14L1, ROBO2, GMDS, GGCT, CDC26, ARF1, RPP38-DT, SFPQ, ETAA1, RAP2A, CDC123, RUNDC1, RBM38, HIGD1A, LINC03042, NSRP1, PGM5, OSBPL10, EXOC5, DNAJC13,
DDX28, STAU1, SP2, TUBA1A, CNOT2, CFAP141, CAPN1, ZNF575, PIDD1, ZDHHC6, TRAF6, XPO7, RNF187, DCDC2C, NOBOX, LRRC56, PPME1, ERGIC2, NTAQ1, ZXDB, NXPE2, SORCS2, CDH16, LYPD2, MST1R,
PSD, MYO7A, CXCL17, GCAT, CCDC88C, CHIC1, CCDC174, MAP3K7, HYOU1, HACD1, EIF3A, NOMO2, BBS10, HMGN2, GRPEL1, THEM5, RPS4Y2, LILRA6, RPN1, SKI, UBR5, CANX, OTUD1, PHOX2B, PURB,
LRRC45, TLE4, NGRN, GOT1L1, PACC1, CHCHD6, MYH10, LAMA5, C5, ADAMTSL4, CADM2, KIAA1549L, PANX1, COL23A1, SLC13A5, LNPK, KANK1, SCGB3A1, ZNF530, LRRC10, SERPINA5, ACP3, GK5, ALOX5, SLC45A4,
MCRIP2, HDAC11, CUX2, LYSMD3, AFF3, MC5R, MCUB, IGFBPL1, EVL, ABHD4, GPC4, KRT28, PARVB, HDAC6, LDB1, TCIRG1, CPVL, MSTN, IGF2R, DNAJC12, FEZ2, LGI1, CAPZA1, IDO1, IFT81,
ASCL3, PRTN3, SGCA, ATG2A, EFNA4, OGA, STX2, HES4, PRDM14, ATOX1, FRG2C, CENPE, D6RB28, ALDOB, PIP5K1C, MAST3, PCMTD2, RALGPS1, RGS4, Q9HAZ8, FAAP20, H2AC15, DDX17, NTF3, DPYSL3,
NUCB2, PSTK, TAMM41, SFXN5, MAP4K5, ALG10B, MRPL2, EPCAM, PMM2, BCLAF3, IL1R2, ITGA2, GNAS, HNF4G, COX7A2, TPRG1, SMCO3, LPCAT4, ACSM5, ATP5F1EP2, ATP5F1E, TMEM138, PTGER3, EEPD1, PSMD2,
RNPC3, CRHBP, COA1, APPL1, CDK14, IFI44, DROSHA, SARNP, GPR27, ARL8A, NCBP1, SLC6A8, RPL10A, TMEM126B, CMTM5, CD36, GOLGA1, RBM34, TP53, PPP4R3B, NATD1, GARIN6, FUT4, SHKBP1, ALCAM,
LRRC53, PARP14, NGFR, STARD8, PEX19, CDC42EP5, ZNF212, MRPL45, BRPF1, DDX21, EP300, ACVRL1, TCF3, KLK7, CDPF1, ADO, ADGRF1, IDH1, GPNMB, HSPB2, DSN1, MSMO1, FIGNL1, PLA2G10, LIPA,
LRP6, HTR1E, RNF121, MINAR2, M1AP, F3, UNC119, VIT, TREML2, SPINK5, SLC30A4, ISCU, PIMREG, GPAM, ANAPC11, TSLIG3A, CHMP7, CMC4, MATR3, GPD2, TPD52L1, PNP, ZMYM5, ZDHHC12, ANXA4,
SMIM15, CIMAP1A, NPRL2, RCBTB2, AOAH, PITPNA, RARB, ZFYVE9, CDC42, KRT77, MALL, COX6B1, EVA1C, KAT8, ADPRHL1, EPCIP, ADAMTS10, GCG, SULF2, TIAM1, NUDT13, BAZ1A, HDGFL2, LGALS1, NXNL2,
SMIM23, TUBA1C, ABR, LUZP1, ERBIN, IQCJ, EPHB6, FAM25C, NIPBL, RAB31, DCPS, OBSCN-AS1, PAPOLB, RASSF5, FAM120B, ITGA5, SLAMF6, CYTH1, AJAP1, EVI5, UQCRH, MAN1C1, CMTR2, CYBA, ADGB,
TGFB2, EHBP1, FLII, GIN1, LAT, UNC13C, ATG4B, NDUFB2, WIZ, TNFRSF10D, PSMA4, NOP53, PGA4, TMEM71, HDAC8, SAYSD1, DAZAP1, DGCR6, RRP7A, RELL1, USP29, ALKBH4, MGST1, IDH2, C1orf116,
FAM53A, KRT78, CAMKMT, SYNGR2, CCNYL1, CNR2, FAXDC2, PSG5, IGIP, DNA2, HBZ, HADH, CYP4F11, NPY, SNRPB2, LGSN, SLC5A6, ZFAND2A, GCDH, SGCZ, MIGA1, LAS1L, PRKAR2B, HAUS8, SRP19,
LIPN, RNF185, SLC52A1, AADAT, GOLGA3, LNPEP, ALDH16A1, ITIH5, ZMYM1, ATP1A2, BHLHA9, RPL26L1, FPR1, CLCN4, PLK3, NUDT21, EXOC4, EIF3CL, PGR, NR2C2AP, ACTR10, UBA7, RPRD2, ACAD9, MTG1,
ADAMTS3, MAB21L3, PLA2G15, SLC10A3, CD200, GOLT1B, FBXO11, LRFN3, DMAC2L, DPYD, EDA2R, RBMXL1, TSEN2, PHF19, TRABD, DHRSX, ENTREP3, PEX7, PDE4C, TMEM232, CAPS2, MAPRE1, NPSR1, KRTCAP3, VSIG10L,
HNRNPM, USP18, FAM13A, MPZL2, ZCCHC14, PI4KB, SMAD9, DHODH, MYH2, RAB11FIP3, FECH, GJA9, CDC7, FCER1A, ANKRD13D, RTN4RL1, PAQR8, PTPRQ, PANK4, B2M, CRNN, GPR156, SSU72, MSLN, LSG1,
DYNLT1, PRRG2, TMEM231, DCUN1D4, ADCK5, PHF2, PLXNA3, CDS2, IL10RA, ABHD11, TEX9, SCYL1, ACSL5, GALNT11, SYP, RSPRY1, HUS1, LANCL2, ALG5, NAPG, KMT5C, NIP7, NCKAP5, ETV5, RPA1,
WDPCP, FZD5, AKIRIN2, ESRRA, HYAL1, CXCR2, LGALS4, PPP1R7, CORIN, SLC19A3, PLA2G4E, MON1A, EIF1AD, SAT1, P2RY6, PLD3, ISM1, HOXC10, PBX4, MBD4, PALB2, MAP6, LACTB, GJA10, RAG2,
PGK2, TMEM69, ACACA, RPS3A, ANGPTL3, RAB2B, MAX, HBQ1, CREBRF, DOCK9, LDHC, UBAC2, BMPER, NUDT1, DYRK1A, WWC3, SLCO5A1, HTR1D, TNC, ABAT, KLF8, TENM2, ATG101, COPRS, PCDHB12,
LRGUK, SLF2, IMMT, KLHL12, WBP1, SLC26A1, NOTCH2, FBXO8, CUL9, ZNF541, GALC, PUM3, USP34, SH2D3A, RALY, FAM24B, DDI1, SPCS3, PCDHB14, BBS5, SLC22A1, GNAQ, ADCY3, ZNF782, FAM120A,
CCDC191, CASP9, SMIM7, TACR1, MT1A, ABCB7, PIWIL3, SHPK, NXF1, GABARAPL2, A8MW02, FRRS1, SLC25A34, ANGPT2, SETDB1, BRD7, SLC4A11, KLF3, TBC1D20, JMJD7, PIGG, KCNAB1, HSPA6, BUB3, HIP1,
CDCA3, SPI1, TMTC4, COX11, SLC35B3, TRIM29, DPF2, NAA50, RALA, ANTXR2, ZNG1E, CDH24, SETD6, ENPP1, PPP2R5A, DBN1, NAT9, MFN2, SERPINB9, UBXN6, RGPD6, LST1, MYL6, TPCN2, TOR4A,
PIGV, EEFSEC, TM4SF1, ATPAF2, CCDC178, DCAF1, MED27, MRPS9, NES, CCDC175, ADAM19, CT47A12, PPIF, GNG4, NOP2, AP2M1, CARNMT1, KCNJ5, BCL9L, ZKSCAN3, DCTN2, DNAAF9, KRABD1, PDK3, SGMS2,
CBX3, POLA2, TDG, GPR37, TMEM218, LARGE2, ID1, DERA, TTL, CPNE1, AIM2, PIM1, DIS3, PCBP4, PIWIL1, IGSF8, C2CD2, ZNF606, SKAP1, SLC2A10, GAPT, RPAIN, C8orf44, ZER1, TSEN15,
ITPRIP, PRCP, ANKRD37, HERC2, FAM182B, PTPRJ, B3GALNT2, TMEM255A, PPP1R13L, EEF1AKMT3, LAYN, EPGN, C11orf65, PPP1R1C, ALG3, PAM, PSMD11, MBD3L1, EMILIN2, MZB1, PABIR2, ARHGAP29, RRP36, ERN2, CLPTM1,
CWH43, C1QA, PELI2, EIF1, SEC23A, ARHGAP45, H2AC4, H4C14, HOXC11, ZNF587, KYAT3, PPIL4, LAPTM4B, CLASRP, RYR1, FARP1, EYA4, CEP170, MKRN3, SLC33A2, G2E3, TMEM192, CCDC27, UNC119B, SPAG4,
RAMP1, ZNF671, DRC5, SDS, F8WER4, STKLD1, PPIL6, ALKAL1, SLC2A5, KIAA1755, SIL1, TYK2, CYP7B1, ZNF354A, G6PD, ZNF7, KLK13, MDN1, STON1, MT1X, SPATC1L, SATB2, KIF1A, C19orf12, TLCD3A,
BRIP1, FAM25G, PICK1, ZNF527, SACK1H, SSR4, DOLPP1, RRM2B, VPS50, ENTHD1, CCDC59, POMP, SYNE2, MPPE1, CALCRL, MIF, RCAN3, HNRNPC, AASS, IGFBP6, CIT, ZC3H11D, SHANK1, NEMP2, NUCKS1,
MTMR11, MIB1, PSMD5, SOX6, STAU2, PPP3CA, GOLGA6C, PEA15, PRAG1, KPNB1, B4GALT1, DNAJA2, DUSP28, ANKMY2, USP20, KLRG2, DDX52, NFXL1, AVPR1B, UBE2U, NRK, SERPINA6, MTERF3, HSPA9, SLC25A36,
NETO2, ANXA6, RGCC, CNBD1, KRABD5, PPP2R5D, EPB41L4A, SCAMP5, RRAGB, WDR18, CSAD, ZNF784, LINC02875, ENOX2, ANAPC16, PRC1, XIRP2, ANXA2R, GOLGA7, BTBD6, MRGPRE, MCM8, RPL3, GSG1L2, TIMP1,
SLC71A1, ZNF622, ESR2, BCAS1, CD82, ZMYND11, TMEM80, MTIF3, HMGXB3, JAK2, PYGL, HSDL2, OR2A7, PON3, SLC38A9, FAM151B, DOCK4, SELENOM, CCBE1, BARHL2, ROPN1B, SRGAP3, PI3, ZNF460, CLDN9,
JAK1, MIA2, TCF4, CATSPERZ, CFAP54, COPB2, COL28A1, DGKE, IDNK, CTBP1, SH3GLB2, CEP164, AMY1B, PLEKHM3, TASP1, CMYA5, LURAP1, ERP29, COL2A1, LAMTOR2, MSX1, PELO, CTSW, GALNT8, STX7,
FHIP2A, FAM163A, SCARB1, TEAD2, CACNG1, ENSA, SIPA1L3, METTL25, ZSCAN30, PPP1R17, ING4, SH3TC2, ANKRD34B, CATIP, DUT, C1orf21, CDCA4, CNN3, P2RX1, EVA1B, HECTD3, LARP4, KIF21B, ESF1, PSMB2
